# Neoplasm Metastasis

Organism: Rattus norvegicus
Source: Rat Genome Database disease ontology annotations
Evidence codes: IEP expression pattern; IMP mutant phenotype; ISO sequence orthology

The transfer of a neoplasm from one organ or part of the body to another remote from the primary site.

Genes annotated directly (377):
- Abcb1a: ISO from CTD PMID:12015757
- Abcc4: ISO from CTD PMID:17003774
- Ace: ISO from CTD PMID:18059164
- Ackr3: ISO from CTD PMID:22180778
- Acod1: ISO PMID:37793345
- Acsbg1: ISO PMID:29067245
- Acvr2a: exacerbates, ISO PMID:30310521
- Adgrb1: ISO PMID:9772287
- Adora2b: ISO from CTD PMID:27590504
- Agtr1a: ISO from CTD PMID:18059164
- Agtr2 (angiotensin II receptor, type 2): ISO from CTD PMID:18059164
- Ahr (aryl hydrocarbon receptor): ISO from CTD PMID:21948867
- Akirin2: IMP PMID:18460465
- Akt2: ISO PMID:19491266
- Aldoa: ISO from CTD PMID:20562527
- Alk (ALK receptor tyrosine kinase): ISO from CTD PMID:22986231
- Alox5: ISO from CTD PMID:20061081
- Amigo2: ISO PMID:28272394
- Angptl4: ISO from CTD PMID:17130448
- Antxr1: ISO PMID:22085271
- Anxa1: IEP PMID:9514092; IMP PMID:20308542; ISO from CTD PMID:20308542; 1 more | treatment, ISO PMID:20821804
- Anxa4: ISO from CTD PMID:17085005
- Anxa7 (annexin A7): ISO PMID:11287641; ISO PMID:15073110
- Apoe: ISO PMID:22469977
- Arhgdia: ISO from CTD PMID:20562527
- Arid1a: disease progression, ISO PMID:25975202
- Atp6v1c1: ISO PMID:24155661
- Axl: ISO from CTD PMID:26206560
- Azin1: ISO PMID:29925690; ISO PMID:30563560
- Bax: ISO PMID:17288732
- Bcl2: ISO PMID:12810203; ISO PMID:16826579
- Bmp6: severity, ISO PMID:16166304
- Bmp7: ISO PMID:12539225 | disease progression, ISO PMID:17895257
- Braf: onset, ISO PMID:25623140
- Brd4: ISO PMID:23950209
- Brms1 (BRMS1, transcriptional repressor and anoikis regulator): ISO from CTD PMID:27501413
- Bsg: ISO from CTD PMID:21956400
- Cab39: ISO PMID:28605041
- Cacybp: ISO PMID:18765951
- Calml3: ISO PMID:29445139 | ameliorates, ISO PMID:29445139
- Cap1: ISO PMID:19188911
- Casp3: ISO PMID:18064531
- Cat: ISO from CTD PMID:12538496
- Cav1: ISO PMID:15355971; ISO from CTD PMID:20562527 | treatment, ISO PMID:15334058
- Cbx4: ISO PMID:24838576
- Cbx5: ISO PMID:22900142
- Ccl2 (C-C motif chemokine ligand 2): ISO PMID:19629725
- Ccl20: ISO from CTD PMID:30603057
- Ccl3: ISO PMID:18941229
- Ccl5: treatment, ISO PMID:15692764
- Ccn4: ISO from CTD PMID:30723155
- Ccna2: ISO PMID:14696091
- Ccnd1: ISO PMID:18715616 | treatment, ISO PMID:27431311
- Ccnd2: ISO PMID:15131050
- Ccne1: ISO PMID:11212263 | disease progression, ISO PMID:17671189
- Ccr5: ISO from CTD PMID:35072892
- Cd274: disease progression, ISO PMID:23340297
- Cd44: ISO PMID:17991717; ISO PMID:18026989; ISO from CTD PMID:23098472
- Cd82: IEP PMID:11275982; IEP PMID:9831222; ISO PMID:12806379; 3 more
- Cd86: IEP PMID:18360875
- Cdh1: ISO from CTD PMID:17520682; ISO PMID:18008331 | treatment, ISO PMID:27431311
- Cdh2: ISO from CTD PMID:23876460
- Cdkl2: ISO from CTD PMID:25333262
- Cdkn1a: ISO PMID:9194578
- Cdkn2a: ISO PMID:18509008
- Cfl1: ISO from CTD PMID:20562527
- Cga: ISO PMID:6768680
- Chek1: ISO PMID:15448002
- Chuk: ISO PMID:17377533
- Cic: ISO from CTD PMID:27869830
- Cldn7: IMP PMID:23390083
- Clic1 (CLIC family member 1): ISO from CTD PMID:20562527
- Clu: ISO PMID:20307318
- Creb1: ISO from CTD PMID:29179997
- Csf1: ISO PMID:18510570
- Csf1r: ISO from CTD PMID:1390197; ISO PMID:18510570 | exacerbates, ISO PMID:25005824
- Csf3: ISO from CTD PMID:7543699
- Cst3: ISO PMID:12589965
- Csta: ISO from CTD PMID:20461718
- Ctla4: ISO PMID:18049334 | disease progression, ISO PMID:15701862
- Ctnnb1: ISO PMID:18008331; ISO from CTD PMID:29106415
- Ctsb (cathepsin B): ISO PMID:12589965
- Ctsd: ISO PMID:10562684
- Ctsh: ISO PMID:12589965
- Ctu1: ISO from CTD PMID:27811057
- Ctu2: ISO from CTD PMID:27811057
- Cx3cr1: susceptibility, ISO PMID:16627550
- Cxcl12: ISO PMID:12761880; ISO from CTD PMID:21312072 | treatment, ISO PMID:26330165
- Cxcr3: ISO PMID:16885372
- Cxcr4: ISO PMID:16322285; ISO PMID:18487224; ISO from CTD PMID:21312072; 1 more | ameliorates, ISO PMID:16230077; ISO PMID:17634424; ISO PMID:25504108; 1 more | disease progression, ISO PMID:24932250 | severity, ISO PMID:26546437
- Cyp19a1 (cytochrome P450, family 19, subfamily a, polypeptide 1): ISO from CTD PMID:28112739
- Dab2ip: severity, ISO PMID:26336990
- Dapk1: ISO from CTD PMID:17319784
- Daxx: ISO PMID:23539629
- Dcn: ISO PMID:18688028
- Ddr1: severity, ISO PMID:28743276; ISO PMID:29039472
- Ddr2: ameliorates, ISO PMID:24293323
- Ddx3x (DEAD-box helicase 3, X-linked): ISO PMID:26087195
- Dek: ISO from CTD PMID:27811057
- Dhfr: ISO from CTD PMID:19159907 | disease progression, IEP PMID:8149482
- Dio3: ISO from CTD PMID:26825960
- Dmd: ISO from CTD PMID:24793134
- Dnmt3b (DNA methyltransferase 3 beta): ISO PMID:22330137
- Dpyd: ISO from CTD PMID:17611699 | treatment, ISO PMID:11383214
- E2f1: severity, ISO PMID:29039472
- E2f8: ISO from CTD PMID:27683099
- Edn1: ISO PMID:12941866
- Ednra (endothelin receptor type A): ISO PMID:21183790
- Eef1b2: ISO from CTD PMID:17085005
- Eef2: ISO from CTD PMID:20562527
- Efnb2: ISO PMID:25012246
- Egf: ISO from CTD PMID:21942447
- Egfr: ISO from CTD PMID:17369752
- Ehmt2: ISO from CTD PMID:20940408; ISO PMID:20940408
- Eif1ax: ISO from CTD PMID:17085005
- Eif4a2: ISO from CTD PMID:17085005
- Elp3: ISO from CTD PMID:27811057
- Eml4: ISO from CTD PMID:22986231
- Enpp2: ISO from CTD PMID:26037280
- Epcam: IMP PMID:23390083
- Epo (erythropoietin): ISO from CTD PMID:16699298
- Epor: ISO from CTD PMID:16699298
- Erbb2: IMP PMID:11238891; ISO from CTD PMID:16984552
- Erbb3: ISO PMID:17634423; ISO PMID:18559590; ISO from CTD PMID:28114269 | disease progression, ISO PMID:26254096
- Erbb4: disease progression, ISO PMID:26254096
- Ercc1: ISO from CTD PMID:20801905 | disease progression, ISO PMID:26202595
- Ercc4: ISO from CTD PMID:20372803
- Erp29: ISO from CTD PMID:17085005
- Esr1: ISO from CTD PMID:20104649
- Etv4: ISO from CTD PMID:27869830
- Ezh2: ISO PMID:20132185; ISO PMID:24097870; ISO PMID:26265454
- Ezr: ISO from CTD PMID:27137931
- F2: ISO PMID:22065054
- Fadd: ISO from CTD PMID:16450001
- Fas: ISO PMID:17352235; ISO PMID:17918178
- Faslg: ISO PMID:17352235
- Fgf13: ISO from CTD PMID:19917848
- Fgfr1: ISO PMID:23576558
- Flt1: ISO from CTD PMID:21975929
- Fn1: treatment, ISO PMID:27431311
- Fscn1: ISO PMID:15626919
- Ftl1: ISO from CTD PMID:17085005
- Gab2 (GRB2-associated binding protein 2): ISO from CTD PMID:21996746
- Gdf15: ISO from CTD PMID:23996089
- Gjb1: ISO from CTD PMID:17978847
- Gp1ba: ISO PMID:19727118
- Gpcpd1: ISO from CTD PMID:25482527
- Gpi: ISO PMID:20978190
- Gpx2: ISO from CTD PMID:23867582
- Habp2: treatment, IMP PMID:22715430
- Havcr2 (hepatitis A virus cellular receptor 2): disease progression, ISO PMID:22472081
- Hdac3 (histone deacetylase 3): ISO PMID:24619412; ISO from CTD PMID:34973135
- Hgf: ISO PMID:10688652; ISO PMID:11893931; ISO PMID:16459153; 1 more
- Hpse: ISO from CTD PMID:22240343
- Hrh2: ISO from CTD PMID:6224980
- Hsp90aa1: ISO from CTD PMID:20562527
- Hspa1b: ISO from CTD PMID:26984758
- Ibsp: ISO from CTD PMID:22407340
- Icam1: ISO PMID:10465581; ISO PMID:12923961
- Id1: ISO from CTD PMID:24910342
- Igf1 (insulin-like growth factor 1): ISO from CTD PMID:18398872; ISO PMID:19375852; ISO PMID:23197685
- Igf1r: ISO PMID:16575403
- Igf2: ISO PMID:21859454
- Ikzf1: ISO PMID:31320627
- Il10: ISO PMID:16035616
- Il18: ISO PMID:11215816; ISO PMID:12209760; ISO from CTD PMID:12748951; 1 more
- Il2: ISO from CTD PMID:17105418 | treatment, ISO PMID:8610104; ISO PMID:8642346; ISO PMID:9362156
- Il6: ISO from CTD PMID:21937440 | treatment, ISO PMID:28186964
- Itgb1 (integrin subunit beta 1): ISO from CTD PMID:23562787
- Itgb3 (integrin subunit beta 3): ISO PMID:16831169; ISO PMID:21107114
- Jak2: treatment, ISO PMID:28186964
- Jup: ISO PMID:15619205
- Kdm6a (lysine demethylase 6A): disease progression, ISO PMID:33291558
- Kdr (kinase insert domain receptor): ISO PMID:17465216
- Kif2c: disease progression, ISO PMID:18506187
- Kiss1: ISO PMID:16283480
- Kmt2b: ISO PMID:33291558
- Kmt2d: disease progression, ISO PMID:27875625
- Kras (KRAS proto-oncogene, GTPase): ISO PMID:3552201; ISO from CTD PMID:8635384 | disease progression, ISO PMID:29032374 | treatment, ISO PMID:26210240; ISO PMID:27264476; ISO PMID:27431311
- Krt14: IEP PMID:9876218
- Krt20 (keratin 20): ISO PMID:10931219
- L1cam: treatment, ISO PMID:22095073; ISO PMID:22307136
- Lamc2: ISO PMID:25591736
- Lcn2: ISO from CTD PMID:24570342
- Lect2: ISO from CTD PMID:30453282
- Lef1: ISO PMID:27067790; ISO from CTD PMID:27811057
- Lgals3: ISO from CTD PMID:25882088
- Llgl2: ISO from CTD PMID:28114269
- Ly96: ISO from CTD PMID:22180778
- Macc1: ISO from CTD PMID:36008464 | treatment, ISO PMID:27431311
- Map2k4 (mitogen activated protein kinase kinase 4): disease progression, ISO PMID:22165133
- Mapk1: ISO from CTD PMID:22580338 | treatment, ISO PMID:22139534
- Mapk3: ISO from CTD PMID:22580338
- Mapk9: ISO from CTD PMID:21779479; ISO PMID:25205654
- Med28: ISO from CTD PMID:21942447
- Met: ISO from CTD PMID:20080979 | disease progression, ISO PMID:22704061
- Mir100: ISO from CTD PMID:19487542
- Mir106a: ISO from CTD PMID:19487542
- Mir125a: ISO from CTD PMID:19487542
- Mir130a: ISO from CTD PMID:19487542
- Mir130b: ISO from CTD PMID:19487542
- Mir136: ameliorates, ISO PMID:28656883
- Mir148b: ISO from CTD PMID:19487542
- Mir152: ISO PMID:23574937
- Mir155: ISO from CTD PMID:19487542; ISO PMID:27856635
- Mir181c: ISO from CTD PMID:19487542
- Mir181d: ISO from CTD PMID:19487542
- Mir193a: exacerbates, ISO PMID:24469061; ISO PMID:30685413
- Mir19a: ISO from CTD PMID:19487542
- Mir205: ISO from CTD PMID:19487542
- Mir20b: ISO from CTD PMID:19487542
- Mir21: ISO from CTD PMID:26101800 | ameliorates, ISO PMID:18270520 | treatment, ISO PMID:32736696
- Mir221: ISO from CTD PMID:19487542
- Mir222: ISO from CTD PMID:19487542
- Mir224 (microRNA 224): ISO from CTD PMID:19487542; ISO PMID:25919696
- Mir30a: ISO from CTD PMID:19487542
- Mir30e: ISO from CTD PMID:19487542
- Mir31: ISO from CTD PMID:19487542 | disease progression, ISO PMID:26497852 | treatment, ISO PMID:27174918; ISO PMID:30108104
- Mir342: ISO from CTD PMID:19487542
- Mir346: ISO from CTD PMID:27501413
- Mir34b: ISO from CTD PMID:19487542
- Mir34c: ISO from CTD PMID:19487542
- Mir370: ISO from CTD PMID:19487542
- Mir494: ISO PMID:30314946; ISO PMID:35117781
- Mir503: ISO from CTD PMID:19487542
- Mir532: ISO from CTD PMID:19487542
- Mir96: ISO from CTD PMID:19487542
- Mir99a: ISO from CTD PMID:19487542
- Mir99b: ISO from CTD PMID:19487542
- Mki67: ISO PMID:20388395
- Mlh1: ISO from CTD PMID:17717427
- Mmp1: ISO from CTD PMID:12538496
- Mmp10: ISO from CTD PMID:22022614
- Mmp13: ISO PMID:18709334
- Mmp2: IEP PMID:16158251; ISO PMID:12173379; ISO from CTD PMID:16475674; 1 more | disease progression, ISO PMID:12173379
- Mmp24: ISO from CTD PMID:27869830
- Mmp3: IEP PMID:16158251
- Mmp9: IEP PMID:16158251; IMP PMID:8912869; ISO PMID:12173379; 5 more | disease progression, ISO PMID:17378244 | severity, ISO PMID:26546437
- Msh2: ISO PMID:17390069
- Mst1: ISO from CTD PMID:28114269
- Mtdh: ISO from CTD PMID:19111877
- Mthfr (methylenetetrahydrofolate reductase): ISO from CTD PMID:17704422
- Mtor (mechanistic target of rapamycin kinase): IMP PMID:23149918
- Muc1: ISO PMID:12941828; ISO PMID:16707592 | disease progression, ISO PMID:10390012
- Muc4 (mucin 4, cell surface associated): IMP PMID:10918186
- Muc5ac: ISO PMID:16124042
- Muc6: disease progression, ISO PMID:18410610
- Myc: ISO from CTD PMID:22321834
- Mylk: ISO from CTD PMID:12970723
- Nagk: ISO from CTD PMID:17085005
- Ncoa1: ISO from CTD PMID:21080969
- Ndc80 (NDC80 kinetochore complex component): disease progression, ISO PMID:31173190
- Ndrg1: ISO from CTD PMID:15867226
- Nectin2: ISO from CTD PMID:29321541
- Nfe2l2: ISO from CTD PMID:32682831
- Nfkb1: ISO PMID:17974971
- Nfkbia: ISO PMID:23093296
- Nme1: ISO from CTD PMID:15928304; ISO PMID:7622307
- Nme2 (NME/NM23 nucleoside diphosphate kinase 2): resistance, IMP PMID:8621239
- Nos2: ISO PMID:12660813; ISO PMID:15222037 | disease progression, ISO PMID:14991947
- Nos3: ISO PMID:14672505 | susceptibility, ISO PMID:12445681; ISO PMID:14623178
- Nppa: ISO from CTD PMID:18717826
- Nsun6: ISO from CTD PMID:28114269
- Ogn (osteoglycin): ISO from CTD PMID:17085005
- Olig2: ISO PMID:27340107
- Orai1: treatment, ISO PMID:27431311
- Osm: ISO from CTD PMID:21937440
- Pcna: ISO PMID:9143022
- Pde5a: ISO from CTD PMID:12972520
- Pdgfb (platelet derived growth factor subunit B): ISO PMID:16596190
- Pdgfrb: ISO PMID:14593398; ISO PMID:15994946
- Pebp1: ISO PMID:12813171
- Pik3c2b: ISO from CTD PMID:21986133
- Pik3ca: ISO from CTD PMID:29106415 | treatment, ISO PMID:23302486
- Pik3r3: ISO PMID:24837077
- Plau: ISO from CTD PMID:16475674
- Plaur: ISO from CTD PMID:15659795; ISO PMID:22577342
- Plod2: ameliorates, ISO PMID:29072684
- Pml: ISO from CTD PMID:29335545
- Pms2: ISO from CTD PMID:17717427
- Ppara: ISO from CTD PMID:34380243
- Ppia: ISO from CTD PMID:21956400
- Prnp: ISO from CTD PMID:17387271
- Prox1: ISO from CTD PMID:17415710
- Prss8 (serine protease 8): ISO PMID:12518323
- Ptch1: ISO PMID:20230186
- Pten: ISO from CTD PMID:10978354; ISO PMID:18381417
- Ptgis: exacerbates, ISO PMID:22109564
- Ptgs2: IMP PMID:18398660; ISO from CTD PMID:16489006; ISO PMID:18663571; 3 more
- Ptk2: IMP PMID:15930288; ISO PMID:16547501
- Pxn (paxillin): ISO from CTD PMID:18492274
- Rac1: ISO from CTD PMID:18506888
- Rad52: susceptibility, ISO PMID:29245274
- Ramp2: ISO PMID:31754214
- Rb1: ISO from CTD PMID:27137931
- Reck: ISO from CTD PMID:17233834
- Rhoa: ISO PMID:12808121
- Rhoc: ISO PMID:12808121; ISO from CTD PMID:18230616
- Rit1: ameliorates, ISO PMID:30348939
- Ror1: ISO from CTD PMID:28114269
- Rps6ka3: ISO from CTD PMID:21488662
- Rxra: IEP PMID:15318950
- S100a4 (S100 calcium-binding protein A4): ISO from CTD PMID:21636539
- Serpina1: ISO from CTD PMID:17085005
- Serpinb5: ISO from CTD PMID:19514085
- Serpinc1: ISO PMID:16440418 | treatment, ISO PMID:16440418
- Serpinf1: IEP PMID:15313905
- Sirt1: ISO from CTD PMID:27793039
- Six1: ISO PMID:23435380
- Slc39a4 (solute carrier family 39 member 4): ISO from CTD PMID:20957146
- Slc39a6: ISO from CTD PMID:12839489
- Slc3a2: ISO PMID:19018776
- Slc7a11: ISO from CTD PMID:19015640
- Slc7a5 (solute carrier family 7 member 5): ISO PMID:19018776
- Slco1b2: IEP PMID:16895976
- Smad4: disease progression, ISO PMID:10340381
- Smo: ISO PMID:23098507
- Snai1: ISO from CTD PMID:22580338
- Snai2 (snail family transcriptional repressor 2): ISO from CTD PMID:22580338
- Sncg: ISO PMID:16140929; ISO PMID:16821081
- Sod2: ISO from CTD PMID:12538496
- Sox30: ISO PMID:29739711
- Sox9: ISO from CTD PMID:32682831
- Sp1: ISO from CTD PMID:12538496
- Spa17: ISO PMID:19744347
- Spp1: ISO PMID:16474180; ISO from CTD PMID:22407340
- Src: ISO PMID:15486073; ISO PMID:7687314
- Srebf2 (sterol regulatory element binding transcription factor 2): ISO from CTD PMID:30394316
- Srsf1: ISO from CTD PMID:17085005
- Srsf2: severity, ISO PMID:29278882
- Srsf5: ISO PMID:23748175
- Srsf6: ISO PMID:23748175
- St14: ISO PMID:17456594; ISO PMID:18813126
- Stat1: ISO from CTD PMID:29147627
- Stat3: ISO PMID:12131365; ISO PMID:17382154; ISO from CTD PMID:21937440 | treatment, ISO PMID:16540670
- Stat5a: disease progression, ISO PMID:23660011
- Stim1: ameliorates, ISO PMID:28713917; ISO PMID:32165272 | exacerbates, ISO PMID:32483465 | treatment, ISO PMID:27431311
- Sult1e1: IEP PMID:16895976
- Tbcb: ISO from CTD PMID:17085005
- Tcf3: disease progression, ISO PMID:26212009
- Tet2: ISO PMID:33552282
- Tfpi2: ISO from CTD PMID:17372906 | disease progression, ISO PMID:25009298
- Tgfb1: ISO from CTD PMID:23146760
- Tgfbr1: ISO PMID:12808151
- Tgfbr2: ISO PMID:12808151; ISO from CTD PMID:16489006
- Tgif1: ISO from CTD PMID:29746904
- Timp1: ISO PMID:17407159
- Timp2: ISO PMID:17505812
- Tlr4: ISO from CTD PMID:22180778
- Tnc: ISO PMID:16928692
- Tnf (tumor necrosis factor): ISO from CTD PMID:23431386
- Tnfaip8: ISO from CTD PMID:21969086
- Tnfrsf11a: ISO PMID:16752412
- Tnfrsf11b: ISO PMID:23167338
- Tnfsf10 (TNF superfamily member 10): ISO from CTD PMID:21209944
- Tp53: IMP PMID:21854749; ISO from GAD PMID:15118671; ISO from CTD PMID:17949449; 1 more
- Tp63: ISO from CTD PMID:15875781
- Tpm4: ISO from CTD PMID:17085005
- Ttr: ISO PMID:20957082; ISO PMID:33739034 | treatment, ISO PMID:28730771
- Twist1: ISO from CTD PMID:19806464
- Txn1: ISO from CTD PMID:30396169
- Txndc5: ISO from CTD PMID:17085005
- Tymp: ISO from CTD PMID:11103787; ISO PMID:18441329
- Tyms: disease progression, ISO PMID:25677447
- Uchl3: ISO from CTD PMID:17085005
- Vcam1: ISO PMID:12923961
- Vdr: ISO PMID:9613456
- Vegfa (vascular endothelial growth factor A): ISO from CTD PMID:15659795; ISO PMID:19064974
- Vim: ISO from CTD PMID:17085005 | treatment, ISO PMID:27431311
- Vip: ISO from CTD PMID:19189304
- Wfdc18: IEP PMID:3136918
- Xpc: ISO from CTD PMID:27777383
- Xrcc1: susceptibility, ISO PMID:16596238
- Yap1: ISO from CTD PMID:28114269
- Ywhae: ISO from CTD PMID:17085005
- Zfhx3: exacerbates, ISO PMID:33479213
- Zfp382: disease progression, ISO PMID:25009298

Shown not to apply (1):
- Tyr (tyrosinase): no association, ISO PMID:11092039

Further genes annotated to more specific terms (132):
- Abca13 (ATP binding cassette subfamily A member 13)
- Ackr1 (atypical chemokine receptor 1 (Duffy blood group))
- Adam28 (ADAM metallopeptidase domain 28)
- Aicda (activation-induced cytidine deaminase)
- Alox12 (arachidonate 12-lipoxygenase, 12S type)
- Aqp3 (aquaporin 3 (Gill blood group))
- Arhgap5 (Rho GTPase activating protein 5)
- Arid2 (AT-rich interaction domain 2)
- Asxl1 (ASXL transcriptional regulator 1)
- Azgp1 (alpha-2-glycoprotein 1, zinc-binding)
- Bag1 (BAG cochaperone 1)
- Bambi (BMP and activin membrane-bound inhibitor)
- Barhl2 (BarH-like homeobox 2)
- Bik (BCL2-interacting killer)
- Birc5 (baculoviral IAP repeat-containing 5)
- Brd7 (bromodomain containing 7)
- Brip1 (BRCA1 interacting DNA helicase 1)
- Btk (Bruton tyrosine kinase)
- Ca12 (carbonic anhydrase 12)
- Ca9 (carbonic anhydrase 9)
- Casp9 (caspase 9)
- Cbl (Cbl proto-oncogene)
- Cblb (Cbl proto-oncogene B)
- Ccng1 (cyclin G1)
- Ccnh (cyclin H)
- Cd40 (CD40 molecule)
- Cdkn1b (cyclin-dependent kinase inhibitor 1B)
- Chd4 (chromodomain helicase DNA binding protein 4)
- Cldn1 (claudin 1)
- Clptm1l (CLPTM1-like)
- Col10a1 (collagen type X alpha 1 chain)
- Comt (catechol-O-methyltransferase)
- Crp (C-reactive protein)
- Ctnna1 (catenin alpha 1)
- Cttn (cortactin)
- Cxcl10 (C-X-C motif chemokine ligand 10)
- Cycs (cytochrome c, somatic)
- Dock6 (dedicator of cytokinesis 6)
- Ebag9 (estrogen receptor binding site associated antigen 9)
- Enpp1 (ectonucleotide pyrophosphatase/phosphodiesterase 1)
- Epha2 (Eph receptor A2)
- Errfi1 (ERBB receptor feedback inhibitor 1)
- Fasn (fatty acid synthase)
- Fbxw7 (F-box and WD repeat domain containing 7)
- Fgf1 (fibroblast growth factor 1)
- Fgfr2 (fibroblast growth factor receptor 2)
- Flt3 (Fms related receptor tyrosine kinase 3)
- Fosl2 (FOS like 2, AP-1 transcription factor subunit)
- Foxa1 (forkhead box A1)
- Foxp1 (forkhead box P1)
- Gpc3 (glypican 3)
- Gpx3 (glutathione peroxidase 3)
- Grik2 (glutamate ionotropic receptor kainate type subunit 2)
- Hilpda (hypoxia inducible lipid droplet-associated)
- Hmbs (hydroxymethylbilane synthase)
- Hmgb1 (high mobility group box 1)
- Ier2 (immediate early response 2)
- Il13 (interleukin 13)
- Ing4 (inhibitor of growth family, member 4)
- Iqsec1 (IQ motif and Sec7 domain ArfGEF 1)
- Itgav (integrin subunit alpha V)
- Kcnj12 (potassium inwardly-rectifying channel, subfamily J, member 12)
- Klf7 (KLF transcription factor 7)
- Lrrc59 (leucine rich repeat containing 59)
- Macir (macrophage immunometabolism regulator)
- Map2k7 (mitogen activated protein kinase kinase 7)
- Map3k1 (mitogen-activated protein kinase kinase kinase 1)
- Map3k8 (mitogen-activated protein kinase kinase kinase 8)
- Mir141 (microRNA 141)
- Mir187 (microRNA 187)
- Mir196a2 (microRNA 196a-2)
- Mir200b (microRNA 200b)
- Mir200c (microRNA 200c)
- Mir223 (microRNA 223)
- Mir34a (microRNA 34a)
- Mir423 (microRNA 423)
- Mpl (MPL proto-oncogene, thrombopoietin receptor)
- Msln (mesothelin)
- Mt1a (metallothionein 1a)
- Mta1 (metastasis associated 1)
- Muc3a (mucin 3A, cell surface associated)
- Ncam1 (neural cell adhesion molecule 1)
- Nf2 (NF2, moesin-ezrin-radixin like (MERLIN) tumor suppressor)
- Nras (NRAS proto-oncogene, GTPase)
- Ntrk3 (neurotrophic receptor tyrosine kinase 3)
- Ogg1 (8-oxoguanine DNA glycosylase)
- Pagr1 (Paxip1-associated glutamate-rich protein 1)
- Pcdh1 (protocadherin 1)
- Pdgfa (platelet derived growth factor subunit A)
- Pdgfd (platelet derived growth factor D)
- Pdpk1 (3-phosphoinositide dependent protein kinase-1)
- Pdpn (podoplanin)
- Pik3cb (phosphatidylinositol-4,5-bisphosphate 3-kinase, catalytic subunit beta)
- Pip5k1a (phosphatidylinositol-4-phosphate 5-kinase, type 1, alpha)
- Pmp22 (peripheral myelin protein 22)
- Pou5f1 (POU class 5 homeobox 1)
- Pparg (peroxisome proliferator-activated receptor gamma)
- Prex1 (phosphatidylinositol-3,4,5-trisphosphate-dependent Rac exchange factor 1)
- Ptger2 (prostaglandin E receptor 2)
- Ptpn13 (protein tyrosine phosphatase, non-receptor type 13)
- Ptprb (protein tyrosine phosphatase, receptor type, B)
- Rassf2 (Ras association domain family member 2)
- Rbm10 (RNA binding motif protein 10)
- Rela (RELA proto-oncogene, NF-kB subunit)
- Ret (ret proto-oncogene)
- Rictor (RPTOR independent companion of MTOR, complex 2)
- Rnf43 (ring finger protein 43)
- Rptor (regulatory associated protein of MTOR, complex 1)
- Runx1 (RUNX family transcription factor 1)
- Serpina10 (serpin family A member 10)
- Sf3b4 (splicing factor 3B subunit 4)
- Sfn (stratifin)
- Skp2 (S-phase kinase associated protein 2)
- Slc22a22 (solute carrier family 22 member 22)
- Slit2 (slit guidance ligand 2)
- Socs2 (suppressor of cytokine signaling 2)
- Socs3 (suppressor of cytokine signaling 3)
- Sox2 (SRY-box transcription factor 2)
- Stk11 (serine/threonine kinase 11)
- Syt13 (synaptotagmin 13)
- Tert (telomerase reverse transcriptase)
- Tes (testin LIM domain protein)
- Timp3 (TIMP metallopeptidase inhibitor 3)
- Timp4 (TIMP metallopeptidase inhibitor 4)
- Top2a (DNA topoisomerase II alpha)
- Tp53bp1 (tumor protein p53 binding protein 1)
- Trmt11 (tRNA methyltransferase 11)
- Tsc2 (TSC complex subunit 2)
- Tshr (thyroid stimulating hormone receptor)
- Vegfc (vascular endothelial growth factor C)
- Vegfd (vascular endothelial growth factor D)
- Wrap53 (WD repeat containing, antisense to TP53)

Identifier: DOID:9000965
Synonyms: Metastases; Metastasis; Neoplasm Metastases
Parent terms: is a Neoplastic Processes
Child terms with annotated genes: Lymphatic Metastasis (161); Liver Metastasis (49); Bone Metastasis (7); Circulating Neoplastic Cells (1); Neoplasm Seeding (1); Neoplasm Micrometastasis (1); lung metastasis (32); brain metastasis (2)
